Organism: Homo sapiens
Source: CellMarker 2.0
Tissue: Subcutaneous adipose tissue
Condition: normal

Marker genes (3):
- CD3: experiment (PMID 31130283)
- FOS (Fos proto-oncogene, AP-1 transcription factor subunit): experiment (PMID 31130283)
- TCF7 (transcription factor 7): experiment (PMID 31130283)

Cell type: T cell, Subcutaneous adipose tissue
Cell Ontology: CL:0000084
Papers: Cell-Type Heterogeneity in Adipose Tissue Is Associated with Complex Traits and Reveals Disease-Relevant Cell-Specific eQTLs. American journal of human genetics 2019 (PMID 31130283)
